# Familial gestational hyperthyroidism

Organism: Homo sapiens
Source: Orphanet rare diseases and associated genes

A rare genetic hyperthyroidism characterized by hyperemesis gravidarum associated with hyperthyroidism due to hypersensitivity of the thyrotropin receptor to chorionic gonadotropin, in the absence of abnormally high serum chorionic gonadotropin levels. Clinical manifestations include severe nausea, vomiting, weight loss, tachycardia, excessive sweating, and hand tremor, but no signs of ophthalmopathy.

Associated genes (1):
- TSHR (thyroid stimulating hormone receptor): disease-causing germline mutation(s), PMID:9854118

Identifier: ORPHA:99819
Parent terms: is a Rare hyperthyroidism; is a Rare disorder related with pregnancy, childbirth and puerperium
